GOBP_REGULATION_OF_MESENCHYMAL_STEM_CELL_DIFFERENTIATION
Mus musculus, MSigDB 2026.2.Mm, GO biological process

regulation of mesenchymal stem cell differentiation

Exact source: GO:2000739

Members (12):
Fzd1, Gsk3b, Ltbp3, Mir154, Nr6a1, Pdgfra, Rest, Slc4a11, Sox5, Sox6, Sox9, Wnt3
